glycine betaine transport
Mus musculus, Gene Ontology annotations

The directed movement of glycine betaine, N-trimethylglycine, into, out of or within a cell, or between cells, by means of some agent such as a transporter or pore.

Identifier: GO:0031460
Synonyms: N-trimethylglycine transport
Parent terms: is a amino-acid betaine transport
Aspect: biological process
Evidence codes: IDA direct assay; IEA electronic annotation; ISO sequence orthology

Genes annotated directly (3):
- Slc6a12 (solute carrier family 6 (neurotransmitter transporter, betaine/GABA), member 12): involved in, IDA PMID:1517200
- Slc38a2 (solute carrier family 38, member 2): involved in, ISO; IEA
- Slc7a6 (solute carrier family 7 (cationic amino acid transporter, y+ system), member 6): involved in, IDA PMID:24599290
